# PMC10815665__F2

Organism: Homo sapiens
Source: Harmonizome dataset PFOCR Pathway Figure Associations 2024
Set type: pathway
Association: protein-pathway associations extracted from figures in published literature
Measurement: association by literature curation

CXCR signaling pathway (Pathway Figure Optical Character Recognition, )

Genes (15):
CXCL1, CXCL10, CXCL11, CXCL12, CXCL13, CXCL16, CXCL2, CXCL6, CXCL8, CXCL9, CXCR5, CXCR6, JAK2, JAK3, TF

Study: PMC10815665
Link: https://pfocr.wikipathways.org/figures/PMC10815665__F2.html
